GO term: positive regulation of protein linear polyubiquitination
Species: Canis lupus familiaris
Database: Gene Ontology annotations
Description: Any process that activates or increases the frequency, rate or extent of protein linear polyubiquitination.
Identifier: GO:1902530
Synonyms: up regulation of protein linear polyubiquitination; up-regulation of protein linear polyubiquitination; upregulation of protein linear polyubiquitination
Parent terms: is a regulation of protein linear polyubiquitination; is a positive regulation of protein polyubiquitination
Regulates: positively regulates protein linear polyubiquitination
Aspect: biological process
Evidence codes: IEA electronic annotation

Genes annotated directly (1):
- PRKN (parkin RBR E3 ubiquitin protein ligase): involved in, IEA
